Organism: Homo sapiens
Source: miEAA, miRPathDB GO Biological process mature

microRNAs (2):
- hsa-miR-142-3p
- hsa-miR-26b-5p

microRNA set: protein ADP-ribosylation
